Gene set: TT2609C02
Species: Homo sapiens
Database: Harmonizome dataset CCLE Cell Line Gene Expression Profiles
Description: cell line derived from thyroid (Cancer Cell Line Encyclopedia)
Set type: cell line
Association: gene-cell line associations by differential expression of gene across cell lines
Measurement: gene expression by microarray

High expression (148):
- GALR2 (galanin receptor 2)
- MARCHF4 (membrane associated ring-CH-type finger 4)
- PBX3 (PBX homeobox 3)
- PPP1R1C (protein phosphatase 1 regulatory inhibitor subunit 1C)
- FZD1 (frizzled class receptor 1)
- GARIN2 (golgi associated RAB2 interactor family member 2)
- MAPKAP1 (MAPK associated protein 1)
- GPR183 (G protein-coupled receptor 183)
- PITPNC1 (phosphatidylinositol transfer protein cytoplasmic 1)
- GABBR2 (gamma-aminobutyric acid type B receptor subunit 2)
- CUL4B (cullin 4B)
- MBOAT2 (membrane bound glycerophospholipid O-acyltransferase 2)
- KCNQ5 (potassium voltage-gated channel subfamily Q member 5)
- TRPC4 (transient receptor potential cation channel subfamily C member 4)
- RPS6KA3 (ribosomal protein S6 kinase A3)
- PCDH7 (protocadherin 7)
- TTLL11 (tubulin tyrosine ligase like 11)
- PTPRB (protein tyrosine phosphatase receptor type B)
- MCF2 (MCF.2 cell line derived transforming sequence)
- LOC100507065
- MRPS23 (mitochondrial ribosomal protein S23)
- SRP68 (signal recognition particle 68)
- ANKRD1 (ankyrin repeat domain 1)
- ACLY (ATP citrate lyase)
- AATF (apoptosis antagonizing transcription factor)
- HIC1 (HIC ZBTB transcriptional repressor 1)
- ZPLD1 (zona pellucida like domain containing 1)
- GEM (GTP binding protein overexpressed in skeletal muscle)
- CFAP299 (cilia and flagella associated protein 299)
- BACE1 (beta-secretase 1)
- CREB3L2 (cAMP responsive element binding protein 3 like 2)
- NRP2 (neuropilin 2)
- CDCA4 (cell division cycle associated 4)
- RAD52 (RAD52 DNA repair protein)
- CEP164 (centrosomal protein 164)
- SPRYD3 (SPRY domain containing 3)
- R3HCC1 (R3H domain and coiled-coil containing 1)
- BMERB1 (bMERB domain containing 1)
- SEC23IP (SEC23 interacting protein)
- LOC100506497
- GALNT10 (polypeptide N-acetylgalactosaminyltransferase 10)
- IDO2 (indoleamine 2,3-dioxygenase 2)
- ARF6 (ARF GTPase 6)
- IRS2 (insulin receptor substrate 2)
- FGF5 (fibroblast growth factor 5)
- FBXL3 (F-box and leucine rich repeat protein 3)
- NHLRC2 (NHL repeat containing 2)
- RPH3AL (rabphilin 3A like (without C2 domains))
- NPAS3 (neuronal PAS domain protein 3)
- BAIAP2 (BAR/IMD domain containing adaptor protein 2)
- CWF19L1 (CWF19 like cell cycle control factor 1)
- KRTAP4-7 (keratin associated protein 4-7)
- CEP55 (centrosomal protein 55)
- TUBA1C (tubulin alpha 1c)
- NBEA (neurobeachin)
- EPHA3 (EPH receptor A3)
- NEFL (neurofilament light chain)
- NF1 (neurofibromin 1)
- RMST (rhabdomyosarcoma 2 associated transcript)
- GTF2IRD1 (GTF2I repeat domain containing 1)
- JMJD6 (jumonji domain containing 6, arginine demethylase and lysine hydroxylase)
- RBM3 (RNA binding motif protein 3)
- LYPD6 (LY6/PLAUR domain containing 6)
- VAC14 (VAC14 component of PIKFYVE complex)
- RACGAP1 (Rac GTPase activating protein 1)
- PRKCA (protein kinase C alpha)
- RSPO2 (R-spondin 2)
- UTP18 (UTP18 small subunit processome component)
- FCER1G (Fc epsilon receptor Ig)
- TIMM23 (translocase of inner mitochondrial membrane 23)
- GNPNAT1 (glucosamine-phosphate N-acetyltransferase 1)
- CACNG4 (calcium voltage-gated channel auxiliary subunit gamma 4)
- MFSD11 (major facilitator superfamily domain containing 11)
- TRUB1 (TruB pseudouridine synthase family member 1)
- EXOC2 (exocyst complex component 2)
- STK24 (serine/threonine kinase 24)
- LRRC59 (leucine rich repeat containing 59)
- ZNF474 (zinc finger protein 474)
- M1AP (meiosis 1 associated protein)
- TAF1A (TATA-box binding protein associated factor, RNA polymerase I subunit A)
- SEMA3E (semaphorin 3E)
- INHBA (inhibin subunit beta A)
- FRMD4A (FERM domain containing 4A)
- ALYREF (Aly/REF export factor)
- EVPL (envoplakin)
- TLK2 (tousled like kinase 2)
- NGEF (neuronal guanine nucleotide exchange factor)
- IDO1 (indoleamine 2,3-dioxygenase 1)
- LOC152225
- TBCD (tubulin folding cofactor D)
- LINC00460 (long independently transcribed non-coding RNA 460)
- STYX (serine/threonine/tyrosine interacting protein)
- RUFY2 (RUN and FYVE domain containing 2)
- SUCNR1 (succinate receptor 1)
- TEX36 (testis expressed 36)
- GTSE1 (G2 and S-phase expressed 1)
- CPOX (coproporphyrinogen oxidase)
- TRIM14 (tripartite motif containing 14)
- RASSF8 (Ras association domain family member 8)
- SEMA3F (semaphorin 3F)
- ABHD10 (abhydrolase domain containing 10, depalmitoylase)
- SLITRK5 (SLIT and NTRK like family member 5)
- NAP1L4 (nucleosome assembly protein 1 like 4)
- MPRIP (myosin phosphatase Rho interacting protein)
- TFDP1 (transcription factor Dp-1)
- NUP85 (nucleoporin 85)
- DLX2 (distal-less homeobox 2)
- CHMP7 (charged multivesicular body protein 7)
- SGK1 (serum/glucocorticoid regulated kinase 1)
- PALS1 (protein associated with LIN7 1, MAGUK p55 family member)
- PLEKHA7 (pleckstrin homology domain containing A7)
- CRK (CRK proto-oncogene, adaptor protein)
- GAPDH (glyceraldehyde-3-phosphate dehydrogenase)
- ARK2N (arkadia (RNF111) N-terminal like PKA signaling regulator 2N)
- BMAL1 (basic helix-loop-helix ARNT like 1)
- KLHDC8A (kelch domain containing 8A)
- RPP30 (ribonuclease P/MRP subunit p30)
- RASA1 (RAS p21 protein activator 1)
- WNK1 (WNK lysine deficient protein kinase 1)
- GDI2 (GDP dissociation inhibitor 2)
- CHRNA9 (cholinergic receptor nicotinic alpha 9 subunit)
- EFNB2 (ephrin B2)
- MAP1LC3C (microtubule associated protein 1 light chain 3 gamma)
- CRYBG1 (crystallin beta-gamma domain containing 1)
- MCMBP (minichromosome maintenance complex binding protein)
- CLDND1 (claudin domain containing 1)
- AREL1 (apoptosis resistant E3 ubiquitin protein ligase 1)
- SHROOM4 (shroom family member 4)
- DGCR5 (DiGeorge syndrome critical region gene 5)
- SMNDC1 (survival motor neuron domain containing 1)
- IFIT5 (interferon induced protein with tetratricopeptide repeats 5)
- NALF1 (NALCN channel auxiliary factor 1)
- PAX9 (paired box 9)
- SLITRK3 (SLIT and NTRK like family member 3)
- RRS1 (regulator of ribosome synthesis 1)
- BUB3 (BUB3 mitotic checkpoint protein)
- HYCC1 (hyccin PI4KA lipid kinase complex subunit 1)
- NKX2-1 (NK2 homeobox 1)
- SFTA3 (surfactant associated 3)
- FAM120A (family with sequence similarity 120 member A)
- FAM204A (family with sequence similarity 204 member A)
- TACO1 (translational activator of cytochrome c oxidase I)
- UNC5C (unc-5 netrin receptor C)
- CRH (corticotropin releasing hormone)
- INSYN2A (inhibitory synaptic factor 2A)
- IGDCC4 (immunoglobulin superfamily DCC subclass member 4)
- KBTBD11 (kelch repeat and BTB domain containing 11)
- CHUK (component of inhibitor of nuclear factor kappa B kinase complex)

Low expression (366):
ALPI, C1QC, WNK2, GAP43, SHISA7, MAT1A, TREML3P, SSTR4, AWAT1, TTN, HEXA-AS1, H1-1, OR7C1, TRAV12-2, SPSB3, SOX8, KCNF1, FRMPD4, GLRA1, TLX2, CDX4, FAT2, RNF208, SBSN, NEGR1,
CD101, LILRA5, LINC00347, NFASC, MMP21, NPHP3-AS1, ATG9B, AACSP1, EFCC1, KREMEN2, SOX3, SFT2D3, KNCN, ADAMTSL3, ACTR1B, IMPG1, GPR45, TRIM10, REG4, IL5RA, DDC, GAS8-AS1, ELANE, HOTAIR, PI3,
DNAJC28, PMP2, PPP4R1L, CIB4, SYT7, SLC25A48, RAX, CLDN18, KLHL1, VMO1, ATXN8OS, PAX2, EFCAB6, SIGLEC7, H1-5, DRC11, ALDH4A1, PRAMEF12, FLACC1, KCNC3, KRT19P2, SPSB4, SLAMF9, GPR35, A4GNT,
SEMA4A, SASH3, PRR15L, CLEC4E, MARCHF11, NUBP2, PRAM1, PASD1, PBXIP1, CCNG2, CHRNA4, HRG, TREML2, CELF6, APOBEC2, ZSCAN20, COLCA1, PDE4C, ADAM33, CFAP58, FUT2, LINC00317, ITIH5, IL10RA, VENTX,
STOML3, CFTR, ILDR1, HYAL4, FCRL2, TSHR, MS4A7, AMBP, LOC100507616, XIRP2, PRDM2, CECR2, POU2F2, JMJD8, SFTA2, MXI1, DPT, ESRRB, PLA2G7, S1PR2, LDLRAD4, LRRTM2, FSTL4, MLXIP, SNHG15,
HOXB9, KCNK3, LOC100507461, OLIG2, ABCC5, ANKRD30A, ALPP, PAPPA, NR2E3, KRT40, CYP2A6, PGR, LOC100128840, TTLL6, ADAMTSL1, LY6H, DHRS9, CCR5, GFRA2, STAC3, UPK2, IZUMO4, ANKUB1, LGALS9, MUC5B,
FGF10, LOC100147773, SPECC1, KLHL24, ATP1A1-AS1, LOC100507564, PTK6, RHPN1-AS1, CLPS, CDKN2A-AS1, MUC2, LRRC4B, NKAIN1, SCN1A, REM1, HPCA, FAM169BP, GLIS3-AS1, MYO15B, PP14571, GRM4, TMEM190, NTN5, HSD11B1, PREX2,
ZNF598, ATF5, FGF23, LOC100507537, CDH15, PDXDC1, CCDC38, VNN1, SLC22A3, UBXN10, SYCN, ZMYND15, ADGRA1, SEMA4D, OBSCN, HS6ST3, ENPP2, INSIG2, GPHA2, SLC35E2A, ACRBP, AGXT, KCNN3, HPR, ABI3,
BTBD17, FGF17, CBY2, TMEM225, KIF1A, FZD9, PLA2G6, CUL9, SACK1A, DIRC3, ANKZF1, CALN1, RCOR2, SLC1A7, CASS4, WDR90, FRMD8P1, PHYKPL, DMRTA1, CDH10, HMGCS1, CDH4, KCNT1, COL4A3, WDR24,
KRT17, RHOT2, S100Z, BST1, TNNT3, FOXD2, ALDH1A2, CCDC33, FCAR, GPRASP1, MYH16, SIM2, TP53INP1, SVEP1, LOC100505474, PCDHGC5, GFOD2, ZNF81, SCGB1C1, ZNF252P-AS1, SEC31B, NATD1, CCDC42, LINC00161, LIME1,
GJD3, PGBD4, SCRT1, LEFTY2, LYVE1, LOC285692, ERVV-1, CCNP, ECEL1, NPPC, TECTB, COQ8B, FBXO42, MYH1, GAS1, PCDH11X, SUSD4, FAM13A-AS1, ITGA8, RPE65, VWF, CDK5R2, SDK1, ANKRD36BP2, CTSF,
DRD2, STMN2, RHO, ZFP42, PRAP1, KCNJ4, DTX1, MARCHF10, CCDC196, LOC100507291, BMP8B, BTG2, ODAD1, PTCH1, MIR3936HG, TSGA13, CASC15, SPACA7, LOC100507311, MCMDC2, KCNA6, GYPE, TNFSF14, TRBC2, MRNIP,
ADGRE2, CD34, PSG5, MYH11, ISM2, TEX13B, MPPED2, TAFAZZIN, LILRA4, GARIN4, SLA2, OPRD1, C2orf76, EPB41L5, MGAT3, LMOD2, THAP7-AS1, SLC26A7, MYCBPAP, CCSER1, CD3D, CACNB3, S1PR3, FAM227B, HOXD3,
GP2, PAQR9, SCNN1G, KMT5B, MRTFB, HMGCS2, BRICD5, TRAV12-3, GALR1, PLCD1, CROCCP3, HAPLN1, CPLANE2, PTPRC, C2orf81, PSD2, ANGPTL3, CNDP1, RGS6, PLG, KCNC1, KRT72, THY1, ACE2, CCN6,
CCDC141, RNF17, SCUBE1, LOC100129098, SORBS1, SPRR4, RNF122, BANF2, LOC100506371, IGSF1, HEPH, CRP, SPATA13, EEPD1, FGF1, TMEM102
